Curated Gene Ontology annotations of one organism
Evidence codes: ISS sequence or structural similarity

NADP+ metabolic process (biological process, GO:0006739)
- G6PD (Glucose-6-phosphate 1-dehydrogenase): involved in, ISS

glucose 6-phosphate metabolic process (biological process, GO:0051156)
- G6PD: involved in, ISS

mitochondrial electron transport, NADH to ubiquinone (biological process, GO:0006120)
- MT-ND4 (NADH-ubiquinone oxidoreductase chain 4): involved in, ISS
- MT-ND3 (NADH-ubiquinone oxidoreductase chain 3): involved in, ISS
- MT-ND6 (NADH-ubiquinone oxidoreductase chain 6): involved in, ISS
- MT-ND1 (NADH-ubiquinone oxidoreductase chain 1): involved in, ISS
- MT-ND5 (NADH-ubiquinone oxidoreductase chain 5): involved in, ISS

mitochondrial respiratory chain complex I assembly (biological process, GO:0032981)
- MT-ND4: involved in, ISS
- MT-ND6: involved in, ISS
- MT-ND1: involved in, ISS
- MT-ND5: involved in, ISS

proton motive force-driven ATP synthesis (biological process, GO:0015986)
- MT-ATP6 (ATP synthase F(0) complex subunit a): involved in, ISS

proton transmembrane transport (biological process, GO:1902600)
- MT-ATP6: involved in, ISS

respiratory chain complex IV assembly (biological process, GO:0008535)
- MT-CO3 (Cytochrome c oxidase subunit 3): involved in, ISS

membrane (cellular component, GO:0016020)
- G6PD: located in, ISS

mitochondrial inner membrane (cellular component, GO:0005743)
- MT-ND4: located in, ISS
- MT-CO1 (Cytochrome c oxidase subunit 1): located in, ISS
- MT-CO2 (Cytochrome c oxidase subunit 2): located in, ISS
- MT-ND4L (NADH-ubiquinone oxidoreductase chain 4L): located in, ISS
- MT-ND3: located in, ISS
- MT-CYB (Cytochrome b): located in, ISS
- MT-ND6: located in, ISS
- MT-CO3: located in, ISS
- MT-ND1: located in, ISS
- MT-ND5: located in, ISS

proton-transporting ATP synthase complex (cellular component, GO:0045259)
- MT-ATP6: part of, ISS
- MT-ATP8 (ATP synthase F(0) complex subunit 8): part of, ISS

respiratory chain complex I (cellular component, GO:0045271)
- MT-ND4L: part of, ISS

respiratory chain complex IV (cellular component, GO:0045277)
- MT-CO1: part of, ISS
- MT-CO2: part of, ISS
- MT-CO3: part of, ISS

NADH dehydrogenase (ubiquinone) activity (molecular function, GO:0008137)
- MT-ND4: enables, ISS
- MT-ND4L: enables, ISS
- MT-ND3: enables, ISS
- MT-ND6: enables, ISS
- MT-ND1: enables, ISS
- MT-ND5: enables, ISS

cytochrome-c oxidase activity (molecular function, GO:0004129)
- MT-CO1: enables, ISS; contributes to, ISS
- MT-CO2: enables, ISS; contributes to, ISS
- MT-CO3: enables, ISS

glucose-6-phosphate dehydrogenase activity (molecular function, GO:0004345)
- G6PD: enables, ISS

proton channel activity (molecular function, GO:0015252)
- MT-ATP6: enables, ISS

Organism: Osphranter robustus
